Organism: Rattus norvegicus
Source: Alliance of Genome Resources disease annotations
Evidence codes: IEA electronic annotation

Associated genes (1):
- Eya1 (EYA transcriptional coactivator and phosphatase 1): implicated via orthology, IEA based on EYA1 (Hsa)

Disease: branchiootic syndrome 1
A branchiootic syndrome that has material basis in heterozygous mutation in the EYA1 gene on chromosome 8q13.
Identifier: DOID:0061209
Synonyms: BOS1; BO syndrome 1
Parent terms: is a autosomal dominant disease; is a branchiootic syndrome
